Disease: non-syndromic intellectual disability
Species: Homo sapiens
Database: GenCC gene-disease validity submissions
Identifier: MONDO:0000509

Genes (2):
- PRSS12 (serine protease 12): limited (autosomal recessive, ClinGen) PMID:12459588 PMID:19303856; limited (autosomal recessive, Illumina) PMID:12459588
- TNIK (TRAF2 and NCK interacting kinase): limited (autosomal recessive, ClinGen) PMID:23035106 PMID:27106596
